infantile liver failure syndrome 1
Drosophila melanogaster, Alliance of Genome Resources disease annotations

An infantile liver failure syndrome that has material basis in homozygous mutation in the LARS gene (LARS1) on chromosome 5q32.

Identifier: DOID:0080717
Synonyms: acute infantile liver failure-multisystemic involvement syndrome; ILFS1; LARS1-RELATED CONDITION
Parent terms: is a autosomal recessive disease; is a infantile liver failure syndrome
Evidence codes: IEA electronic annotation

Associated genes (1):
- LeuRS (Leucyl-tRNA synthetase): implicated via orthology, IEA based on LARS1 (Hsa), lars1b (Dre)
